# Complete congenital stationary night blindness

Organism: Homo sapiens
Source: DisGeNET, all sources
Class: Congenital Abnormality

Score below 0.1, mostly text-mined (6):
NYX TRPM1 GPR179 GRM6 LRIT3 CACNA1F

UMLS: C4048798
